# GOBP_PROTEIN_LOCALIZATION_TO_VACUOLE

Organism: Homo sapiens
Source: MSigDB 2026.2.Hs, GO biological process

protein localization to vacuole

Members (76):
AKT1, AP3D1, AP3M1, AP4M1, ATG14, ATP13A2, BECN1, CD81, CLU, GBP1, GCC2, GGA3, GLMP, GNPTAB, GNPTG, GPR137B, HGS, HSPA8, IGF2R, IRGM, KICS2, KPTN, LAMP2, LAMTOR1, LAMTOR4,
LAMTOR5, LAPTM5, LMBRD1, M6PR, MEAK7, MFSD1, MON1A, MON1B, MON2, MVB12A, MVB12B, NAGPA, NBR1, NCOA4, NEDD4, PIK3C3, PIK3R4, PTPN23, RAB7A, RNF128, ROCK2, RRAGA, RRAGC, RTN4, SCARB2,
SH3BP4, SH3GLB1, SMURF1, SNF8, SNX16, SORL1, SQSTM1, STAM, STAM2, SZT2, TSG101, UBAP1, VPS25, VPS28, VPS36, VPS37A, VPS37B, VPS37C, VPS37D, VPS41, VPS4A, VPS53, VPS54, VPS8, WASH3P,
ZFYVE16

Exact source: GO:0072665
